IL25 (Homo sapiens): relations recorded in curated interaction databases

IL25 interacts with BCKDHA (BioGRID) [PMID 33961781]; CALR (BioGRID) [PMID 33961781]; CNP (BioGRID) [PMID 33961781]; COL6A1 (BioGRID) [PMID 33961781]; COL6A2 (BioGRID) [PMID 33961781]; CRELD2 (BioGRID) [PMID 33961781]; CTU1 (BioGRID) [PMID 33961781]; EBF3 (IntAct) [PMID 33179750]; EHD1 (BioGRID) [PMID 33961781]; ESR1 (IntAct) [PMID 21182203]; FBXO2 (BioGRID) [PMID 33961781]; FBXO45 (BioGRID) [PMID 33961781]; FOXH1 (IntAct) [PMID 33179750]; FUT11 (BioGRID) [PMID 33961781]; HHEX (IntAct) [PMID 33179750]; HSPA5 (BioGRID) [PMID 33961781]; HSPD1 (BioGRID) [PMID 33961781]; IL17RB (BioGRID/HPRD) [PMID 11058597]; ITGA6 (BioGRID) [PMID 33961781]; KCMF1 (BioGRID) [PMID 33961781]; LCOR (IntAct) [PMID 33179750]; LRRC31 (BioGRID) [PMID 33005030]; MANBA (BioGRID) [PMID 33961781]; MAZ (IntAct) [PMID 33179750]; MGMT (BioGRID) [PMID 16226712].
IL25 interacts with MLYCD (BioGRID) [PMID 33961781]; MYCBP2 (BioGRID) [PMID 33961781]; NIPSNAP1 (BioGRID) [PMID 33961781]; NPTX1 (BioGRID) [PMID 33961781]; NR1H4 (IntAct) [PMID 33179750]; NR1I2 (IntAct) [PMID 33179750]; NR2C2 (IntAct) [PMID 33179750]; NR2F2 (IntAct) [PMID 33179750]; NR2F6 (IntAct) [PMID 33179750]; NT5DC2 (BioGRID) [PMID 33961781]; NT5DC3 (BioGRID) [PMID 33961781]; PARS2 (BioGRID) [PMID 33961781]; PDP1 (BioGRID) [PMID 33961781]; PLAGL1 (IntAct) [PMID 33179750]; POTEF (BioGRID) [PMID 33961781]; POU2F2 (IntAct) [PMID 33179750]; PPARG (IntAct) [PMID 33179750]; PPM1A (BioGRID) [PMID 33961781]; PPM1B (BioGRID) [PMID 33961781]; PRKD2 (BioGRID) [PMID 33961781]; PRPS1 (BioGRID) [PMID 33961781]; RARB (IntAct) [PMID 33179750]; RFX2 (IntAct) [PMID 33179750]; RORA (IntAct) [PMID 33179750]; RORC (IntAct) [PMID 33179750].
IL25 interacts with RXRA (IntAct) [PMID 33179750]; RXRG (IntAct) [PMID 33179750]; SELENOF (BioGRID) [PMID 33961781]; SOX14 (IntAct) [PMID 33179750]; THRB (IntAct) [PMID 33179750]; UBR1 (BioGRID) [PMID 33961781]; UBR2 (BioGRID) [PMID 33961781]; UGDH (BioGRID) [PMID 33961781]; UGGT1 (BioGRID) [PMID 33961781]; UGGT2 (BioGRID) [PMID 33961781]; WT1 (IntAct) [PMID 33179750]; ZNF281 (IntAct) [PMID 33179750]; ZNG1A (BioGRID) [PMID 33961781]; ZZEF1 (BioGRID) [PMID 33961781].